GO term: glutamate synthase (NADH) activity
Species: Schizosaccharomyces pombe
Database: Gene Ontology annotations
Description: Catalysis of the reaction: 2 L-glutamate + NAD+ = 2-oxoglutarate + L-glutamine + H+ + NADH.
Identifier: GO:0016040
Parent terms: is a glutamate synthase activity
Aspect: molecular function
Evidence codes: IBA biological aspect of ancestor; IDA direct assay; IEA electronic annotation

Genes annotated directly (1):
- glt1 (glutamate synthase Glt1): enables, IDA (part of L-glutamate biosynthetic process) PMID:28982178; IDA PMID:4148397; IDA PMID:7773104; IDA PMID:7903653; 2 more
